Organism: Mus musculus
Source: Gene Ontology annotations
Aspect: biological process
Evidence codes: ISO sequence orthology

Genes annotated directly (2):
- Sirt1 (sirtuin 1): involved in, ISO
- Hdac6 (histone deacetylase 6): involved in, ISO

Further genes annotated to more specific terms (4):
Hdac2, Hint2, Klf15, Sirt3

GO term: negative regulation of protein acetylation
Any process that stops, prevents or reduces the frequency, rate or extent of protein acetylation.
Identifier: GO:1901984
Synonyms: down regulation of protein acetylation; down regulation of protein amino acid acetylation; down-regulation of protein acetylation; down-regulation of protein amino acid acetylation; downregulation of protein acetylation; downregulation of protein amino acid acetylation
Parent terms: is a negative regulation of protein modification process; is a regulation of protein acetylation
Regulates: negatively regulates protein acetylation
Child terms with annotated genes: negative regulation of peptidyl-lysine acetylation (5)
